# 5-methyltetrahydropteroyltriglutamate-homocysteine S-methyltransferase activity

Organism: Saccharomyces cerevisiae S288C
Source: Gene Ontology annotations
Aspect: molecular function
Evidence codes: IBA biological aspect of ancestor; IEA electronic annotation; IMP mutant phenotype; RCA reviewed computational analysis

Catalysis of the reaction: 5-methyltetrahydropteroyltri-L-glutamate + L-homocysteine = L-methionine + tetrahydropteroyltri-L-glutamate.

Genes annotated directly (1):
- MET6 (5-methyltetrahydropteroyltriglutamate-homocysteine S-methyltransferase): enables, IMP PMID:3542720; IEA; IBA; RCA (part of L-threonine metabolic process; occurs in cytosol; has input L-homocysteine zwitterion; has input 5-methyltetrahydropteroyltri-L-glutamate(4-); has output L-methionine zwitterion); 3 more

Identifier: GO:0003871
Synonyms: cobalamin-independent methionine synthase activity
Parent terms: is a S-methyltransferase activity
